# actin filament binding

Organism: Saccharomyces cerevisiae S288C
Source: Gene Ontology annotations
Aspect: molecular function
Evidence codes: IBA biological aspect of ancestor; IDA direct assay; IEA electronic annotation; IMP mutant phenotype

Binding to an actin filament, also known as F-actin, a helical filamentous polymer of globular G-actin subunits.

Genes annotated directly (24):
- TEF1 (translation elongation factor EF-1 alpha): enables, IDA PMID:25561732
- CAP2 (F-actin-capping protein subunit beta): enables, IMP PMID:14769858; IBA; IEA
- BSP1 (Bsp1p): enables, IDA (part of protein localization to actin cortical patch) PMID:38088874; IDA (part of protein localization to mitotic actomyosin contractile ring) PMID:38088874; IMP (part of protein localization to actin cortical patch) PMID:38088874; IMP (part of protein localization to mitotic actomyosin contractile ring) PMID:38088874
- CAP1 (Cap1p): enables, IMP PMID:14769858; IBA
- IQG1 (Iqg1p): enables, IDA PMID:9382845; IMP PMID:9382845; IDA PMID:9950677; IMP PMID:9950677; 1 more
- ABP140 (tRNA(Thr) (cytosine(32)-N(3))-methyltransferase): enables, IDA PMID:9467951
- ARP3 (actin-related protein 3): contributes to, IBA
- MYO2 (myosin 2): enables, IDA PMID:11381095; IEA
- ARP2 (actin-related protein 2): contributes to, IBA
- SAC6 (fimbrin): enables, IDA PMID:2643162; IDA PMID:3060468; IEA; IBA
- TDA2 (Tda2p): contributes to, IDA PMID:29467252
- CRN1 (coronin): enables, IDA PMID:9885246; IBA
- AIM21 (Aim21p): contributes to, IDA PMID:29467252
- YSC84 (Ysc84p): enables, IDA PMID:19158382; IBA
- TPM2 (tropomyosin TPM2): enables, IDA PMID:7844152; IBA
- HOF1 (formin-binding protein HOF1): enables, IDA PMID:32579428
- VPS1 (dynamin-like GTPase VPS1): enables, IDA (part of actin filament bundle assembly; part of vesicle scission involved in endocytosis) PMID:25772449; IDA PMID:26478779; IDA (part of endocytosis; part of actin filament bundle assembly; part of plasma membrane invagination) PMID:26478779
- ABP1 (Abp1p): enables, IDA PMID:3060468; IBA
- TEF2 (translation elongation factor EF-1 alpha): enables, IDA PMID:25561732
- TWF1 (twinfilin TWF1): enables, IDA PMID:16569665; IBA
- SCP1 (Scp1p): enables, IDA PMID:12857851; IBA
- ARC18 (Arc18p): contributes to, IBA
- MYO4 (myosin 4): enables, IDA PMID:11381095; IEA
- COF1 (cofilin): enables, IDA PMID:16569665; IDA PMID:8421056; IDA PMID:8440472; IBA

Genes annotated directly: enables, IBA (10):
ARC19, MYO1, BNI1, TPM1, ZIP1, AIP1, BNR1, SLA2, ARC35, LSB3

Complexes and other annotated entities (1):
- F-actin capping protein complex: enables, IDA PMID:14769858

Identifier: GO:0051015
Synonyms: F-actin binding
Parent terms: is a actin binding; is a protein-containing complex binding
Child terms with annotated genes: actin lateral binding (2)
